Gene signatures from one study
Organism: Homo sapiens
Source: MSigDB 2026.2.Hs, chemical and genetic perturbations
Publication: Li X et al., PMID 40193680

From Table S1 of Wang et al., 2025, these ADCP-related genes were identified via univariate Cox regression in 431 STAD patients (GSE84437). A hazard ratio >=1 indicates that higher expression correlates with increased risk of death. This set, along with LI_STAD_HAZARD_RATIO_LOW informed the author's 27-gene ADCP-related prognostic signature, which stratifies patients into high- and low-risk groups, and predicts overall survival.

LI_STAD_HAZARD_RATIO_HIGH
ADCP-related genes with hazard ratio >=1 in STAD; higher expression is associated with worse overall survival. Source: md_2025_03_21_wang_md-d-23-10653_sdc1. Table S1 Univariate Cox analysis of the genes. Genes with a hazard ratio >=1.
36 genes: AXL, CLCC1, COA3, FAR1, FUT6, HDGF, HMGB2, IKZF3, INTS5, KDELR3, LYL1, MAML2, MEOX1, MGAT2, MRPS2, NANS, NAPA, NDUFA1, PTPN9, PUS1, QSER1, RUNX1T1, SAMD4B, SCN1B, SEC23B, SLC35A1, SMAGP, SPPL3, UBALD2, UBE2D3, VPS72, WDR1, WDR26, ZEB2, ZNF311, ZNF680

LI_STAD_HAZARD_RATIO_LOW
ADCP-related genes with hazard ratio <1 in STAD; higher expression is associated with better overall survival. From Table S1 of Wang et al., 2025, these ADCP-related genes were identified via univariate Cox regression in STAD patients, with hazard ratio <1 indicating a protective effect. Higher expression of these genes is associated with reduced risk of death. This set, along with LI_STAD_HAZARD_RATIO_HIGH informed the author's 27-gene ADCP-related prognostic signature, which stratifies patients into high- and low-risk groups, and predicts overall survival. Source: md_2025_03_21_wang_md-d-23-10653_sdc1. Table S1 Univariate Cox analysis of the genes. Genes with a hazard ratio <1.
37 genes: AK2, ARID2, BCL6, BCOR, C5AR1, CAB39, CAPRIN1, CFLAR, CLDN18, CSNK2A1, GK5, GNE, HMBS, IER5L, KRT23, LAG3, LIMK2, LPIN2, NACC2, NDUFB10, NDUFB7, NDUFS7, NFKB2, NOMO3, PDE8A, PDSS2, PRKCD, RAB1B, RAC2, SEL1L3, SLA2, SMS, STAG2, SYK, SYT1, TMIE, ZNF746

LI_STAD_HIGH_RISK_DN
Genes significantly downregulated in high-risk STAD patients based on the ADCP signature. From Table S2 of Wang et al., 2025, these genes were downregulated (adjusted p ? 0.05) in high-risk STAD patients. Many of these genes are involved in adipocytokine signaling, ERBB and Wnt signaling, glycine/serine/threonine metabolism, and autophagy regulation. Their lower expression in high-risk tumors correlates with reduced anti-tumor immune activity and may contribute to poor prognosis and decreased predicted responsiveness to immune checkpoint blockade therapies. Source: md_2025_03_21_wang_md-d-23-10653_sdc2. Table S2 DEGs between high-risk and low-risk groups. Genes with an adjusted_pvalue <= 0.05 and annotated as Significant Down.
30 genes: IAPP, PNMA3, NR2F1, RSL24D1, DAND5, IL18, DEFB126, SNORD28, KDM6A, TTLL6, GPRIN1, DTX3L, PCARE, PRICKLE1, SSX2IP, PTPN3, TNFSF18, DDX50, LINC01929, HCRTR2, NAGK, WDR54, SH2B3, IQGAP1, SYT12, XPA, KIN, RFFL, IL6, TPCN2

LI_STAD_HIGH_RISK_UP
Genes significantly upregulated in high-risk STAD patients based on the ADCP signature. From Table S2 of Wang et al., 2025, these genes were upregulated (adjusted p ? 0.05) in patients classified as high-risk by the 27-gene ADCP-related signature. High-risk patients exhibit poorer overall survival, lower CD8? T cell, monocyte, and neutrophil infiltration, higher plasma cell numbers, and decreased expression of key immune checkpoint and HLA genes. Upregulated genes are enriched in pathways including vasopressin-regulated water reabsorption, glycosaminoglycan biosynthesis, keratan sulfate metabolism, and non-homologous end-joining, potentially reflecting more aggressive tumor biology and altered immune regulation. Source: md_2025_03_21_wang_md-d-23-10653_sdc2. Table S2 DEGs between high-risk and low-risk groups. Genes with an adjusted_pvalue <= 0.05 and annotated as Significant Up.
35 genes: IGFLR1, LINC01798, BTN3A3, CDR2, IARS1, LRRC8A, GPR142, SEC23B, LINC01629, ZCWPW2, RGS9BP, PKNOX1, XACT, CCNYL1, MCTP2, CNTN6, TMEM179B, GPX8, MAP7D2, DAZ2, UEVLD, CCL15, MRPS10, RBM47, HRK, SLCO1B1, SNORD16, SLC26A4, SIRT1, DNASE2, PFN1P2, NAPA, CFAP95, ADRA2B, KDM3B
